# S-shaped palpebral fissures

Organism: Homo sapiens
Source: Human Phenotype Ontology gene annotations

Genes with this phenotype in their diseases (3):
- PIGB (phosphatidylinositol glycan anchor biosynthesis class B): acrofrontofacionasal dysostosis 1 (OMIM:201180, occasional)
- FOXL2 (forkhead box L2): Blepharophimosis-ptosis-epicanthus inversus syndrome plus (ORPHA:572333, occasional)
- BRF1 (BRF1 general transcription factor IIIB subunit): Cerebellar-facial-dental syndrome (ORPHA:444072, occasional)

Identifier: HP:0007835
Synonyms: S-shaped eyes; S-shaped opening between the eyelids
Parent terms: is a Abnormal shape of the palpebral fissure
